Relations of Homo sapiens ANKAR in curated interaction databases, through Pathway Commons

ANKAR interacts with HNRNPL (BioGRID) [PMID 28611215]; IQCB1 (IntAct/BioGRID) [PMID 21565611].